hsa-miR-3908
Homo sapiens, Harmonizome dataset TargetScan Predicted Conserved microRNA Targets

Link: http://www.targetscan.org/cgi-bin/targetscan/vert_70/targetscan.cgi?mirg=hsa-miR-3908
Set type: microRNA
Association: target gene-microRNA associations predicted using conserved miRNA seed sequences
Measurement: association by computational motif search

Genes (313):
KIAA1143, MSL2, TNKS, GPALPP1, ARHGAP20, ASAP2, MORC3, USP6NL, YY1, MTMR2, VEGFA, NAP1L1, COL19A1, ZNF207, TOX3, ENAH, DUSP14, SLC60A1, TIPRL, EIF4E3, VKORC1L1, BACH2, TBC1D24, LIN7C, NOL4,
FRS2, TET1, ROBO2, SEPTIN3, ADGRB3, YTHDC1, DST, GNE, TXNL1, HCN1, PCDHA1, PCDHA6, PCDHA7, TNFRSF19, PCDHA11, PCDHA12, PCDHA9, PCDHA5, PCDHA13, PCDHA4, PCDHA2, PCDHA3, HAO1, PCDHA10, PCDHA8,
PCDHAC1, PCDHAC2, ZBTB21, GAD2, MFN2, RNPS1, SMAD2, AGFG1, ZNF451, CDC73, SIK3, BDP1, TNKS2, ARK2N, YLPM1, NME7, SLMAP, TRPC5, GORAB, ZFAND5, CASZ1, RBM12B, APP, RBM12, CELF4,
RANBP9, PDCD6IP, ARHGAP18, PHC3, SEPTIN2, PLRG1, AEBP2, N4BP2L1, PCLO, ANKRD40, MLEC, CCDC47, KLB, RLIM, SOX11, PRUNE1, PIP4K2B, CELF2, SASH1, TBX2, TRPM6, ZKSCAN1, VHL, ZNF292, SENP6,
BSN, KLF12, SPRYD7, CMIP, RRM2B, KCNE4, UNC5A, ZNF639, CORO1C, SLC39A10, MORF4L2, PRKCA, PEX5L, PRKAA1, CHMP5, DDX3X, CD44, KLHL28, COL3A1, GLIS2, ZBED4, CHD9, PCDH9, PCED1A, RABL3,
MAML3, PRDM16, CADM2, TMEM126B, SETD7, CLCN5, GYPA, CDK17, SLC16A4, ZCCHC3, WAPL, TFEC, SH2B3, MFHAS1, RAD51D, SBK1, ANKRD12, PRTG, SYNGR3, FAM219A, PIK3R3, APPBP2, HS6ST3, PTPA, RAB6A,
PIK3C2A, ELOVL2, UNC5D, SHANK3, CRISPLD1, YAP1, RAP1GAP2, WAC, ELAVL2, EXT1, RASAL2, FAM3C, ARMC8, SGK1, C2CD2L, FBXW11, NCOA1, JPH3, HERC3, FOXN3, CYP27A1, C1orf21, ARHGAP17, MXD4, NFAT5,
MFAP3L, HNRNPD, SRRM1, ARHGAP42, GLIS3, TTC28, ZMIZ1, IGDCC4, PARP8, SMOC1, MBNL1, UBE2R2, ACOX1, MEGF10, ARHGAP5, FOXP2, IPO7, NR1D2, POGK, TENM4, MAFG, SCML4, TMEM52, NR2C1, CPEB2,
CALM1, CLASP2, SLC35F1, ADCY5, HNRNPA1, VAPA, UNC5C, KIRREL1, SYNCRIP, ATP1A2, PLCL1, RCAN2, MSTO1, RUNX1T1, SEMA5A, ATP2B1, SH2D4B, NEO1, COMMD6, MGLL, TET2, YWHAH, PTBP3, HAPLN1, RAB22A,
TTC14, EHF, FBXL2, RC3H1, NAA50, CHML, SUMO3, COPS8, PATZ1, ANKRD33B, SP3, OPHN1, ITGAX, FAM76A, SYT14, ENTPD7, SOCS7, ELL2, HOOK3, NEUROG2, ASIC1, SBNO1, GIGYF1, ZNF507, SAMD4A,
ADGRL2, TMEM87A, SV2B, EMP1, ABL2, ABCA1, LRP4, BCLAF3, PPARGC1A, DACH1, CDH6, CCSER1, IGSF9B, MARCKS, EIF5A2, FAT3, MARCHF3, ADGRL1, DMTF1, EBF1, SERBP1, STRN, ELAVL3, STX3, YTHDF3,
UBN2, PHF8, OSTM1, PDE7B, SOX13, SMAD9, GABRB2, PHOSPHO2-KLHL23, CAPRIN1, KLHL23, TRIM13, MEGF9, RHOQ, ZFHX4, RAB11A, BAHD1, HMGB3, YIPF6, SSR1, MCTP2, THRB, MIER3, SH3PXD2A, LIN54, KCNN3,
MDM4, PLXNA4, ESRRG, ZBTB43, DCUN1D5, CADM3, PHIP, ANKRD50, LCOR, NXPH3, BCL11B, ANTXR1, LGALSL
